Organism: Homo sapiens
Source: Probes & Drugs

Targets (4):
- OPRD1 (opioid receptor delta 1): cellular pActivity 5.72
- OPRK1 (opioid receptor kappa 1): cellular pActivity 7.5
- OPRL1 (opioid related nociceptin receptor 1): cellular pActivity 7.92
- OPRM1 (opioid receptor mu 1): cellular pActivity 7.37

Compound: PD242290
